Organism: Homo sapiens
Source: Harmonizome dataset DisGeNET Gene-Disease Associations
Set type: disease
Association: gene-disease associations curated from genetic association studies
Measurement: genetic association by data aggregation from genome-wide association and other genetic association studies

Genes (7):
- CDK2 (cyclin dependent kinase 2)
- CDKN2A (cyclin dependent kinase inhibitor 2A)
- EGFR (epidermal growth factor receptor)
- GHRH (growth hormone releasing hormone)
- MEN1 (menin 1)
- POMC (proopiomelanocortin)
- TP53 (tumor protein p53)

Gene set: Bronchial Carcinoid
Link: https://www.disgenet.org/browser/0/1/0/C4013426
